Relations of Homo sapiens DIPK1A in curated interaction databases, through Pathway Commons

DIPK1A interacts with A4GNT (IntAct/BioGRID) [PMID 26186194, 28514442, 33961781]; ABCA2 (BioGRID) [PMID 33961781]; ABHD16A (BioGRID) [PMID 33961781]; ANKRD44 (BioGRID) [PMID 33961781]; ARSG (BioGRID) [PMID 33961781]; ASIC4 (IntAct/BioGRID) [PMID 28514442, 33961781]; B3GALT5 (BioGRID) [PMID 33961781]; B4GAT1 (IntAct/BioGRID) [PMID 28514442, 33961781]; BIRC6 (BioGRID) [PMID 33961781]; C15orf32 (BioGRID) [PMID 33961781]; CACNA2D1 (BioGRID) [PMID 33961781]; CACNA2D2 (BioGRID) [PMID 33961781]; CD1B (IntAct/BioGRID) [PMID 26186194, 28514442, 33961781]; CD1E (IntAct/BioGRID) [PMID 28514442, 33961781]; CD3D (BioGRID) [PMID 33961781]; CD79B (IntAct/BioGRID) [PMID 28514442, 33961781]; CHRNA3 (IntAct/BioGRID) [PMID 28514442, 33961781]; CHRNA4 (BioGRID) [PMID 33961781]; CHRNB2 (BioGRID) [PMID 33961781]; CHRNE (BioGRID) [PMID 33961781]; CHST15 (BioGRID) [PMID 33961781]; CHST5 (BioGRID) [PMID 33961781]; CLEC12B (BioGRID) [PMID 33961781]; CLEC2B (BioGRID) [PMID 33961781]; CLEC2D (IntAct/BioGRID) [PMID 28514442, 33961781].
DIPK1A interacts with CLRN2 (BioGRID) [PMID 33961781]; CNNM1 (BioGRID) [PMID 33961781]; CRLF2 (BioGRID) [PMID 33961781]; DICER1 (BioGRID) [PMID 33961781]; DIPK1B (BioGRID) [PMID 33961781]; GGT7 (IntAct/BioGRID) [PMID 28514442, 33961781]; GLMP (IntAct/BioGRID) [PMID 28514442, 33961781]; GOLPH3 (BioGRID) [PMID 33961781]; GOLPH3L (BioGRID) [PMID 33961781]; GP9 (BioGRID) [PMID 33961781]; GPIHBP1 (BioGRID) [PMID 33961781]; GRIA3 (IntAct/BioGRID) [PMID 28514442, 33961781]; HFE (BioGRID) [PMID 33961781]; HLA-DQA1 (BioGRID) [PMID 33961781]; HNRNPH1 (BioGRID) [PMID 26760575]; HPN (BioGRID) [PMID 33961781]; HSD11B1 (BioGRID) [PMID 26186194]; HTR3A (IntAct/BioGRID) [PMID 28514442, 33961781]; HTR3C (IntAct/BioGRID) [PMID 26186194, 28514442, 33961781]; HTT (IntAct) [PMID 32814053]; IL17RC (IntAct/BioGRID) [PMID 28514442, 33961781]; IL22RA1 (BioGRID) [PMID 33961781]; KLRC1 (BioGRID) [PMID 33961781]; KLRC2 (BioGRID) [PMID 33961781]; LCTL (BioGRID) [PMID 33961781].
DIPK1A interacts with LRP12 (BioGRID) [PMID 33961781]; LRRC52 (BioGRID) [PMID 33961781]; LRRC8A (BioGRID) [PMID 33961781]; LYPD4 (IntAct/BioGRID) [PMID 28514442, 33961781]; MARCHF4 (BioGRID) [PMID 33961781]; MPPE1 (IntAct/BioGRID) [PMID 28514442, 33961781]; NCEH1 (IntAct/BioGRID) [PMID 28514442, 33961781]; PACSIN2 (BioGRID) [PMID 33961781]; PARP2 (IntAct) [PMID 21812934]; PBXIP1 (BioGRID) [PMID 33961781]; PLTP (IntAct/BioGRID) [PMID 26186194, 28514442, 33961781]; PNLDC1 (IntAct/BioGRID) [PMID 28514442, 33961781]; POMK (BioGRID) [PMID 26186194]; POMT2 (BioGRID) [PMID 33961781]; PPIC (BioGRID) [PMID 33961781]; PSCA (BioGRID) [PMID 33961781]; RAB6B (BioGRID) [PMID 33961781]; RNF185 (BioGRID) [PMID 33961781]; SCN4A (BioGRID) [PMID 33961781]; SEL1L3 (BioGRID) [PMID 33961781]; SGPL1 (BioGRID) [PMID 33961781]; SLC3A2 (BioGRID) [PMID 33961781]; ST14 (BioGRID) [PMID 33961781]; ST8SIA4 (IntAct/BioGRID) [PMID 28514442, 33961781]; SUSD1 (BioGRID) [PMID 33961781].
DIPK1A interacts with TCTN2 (BioGRID) [PMID 33961781]; TGOLN2 (BioGRID) [PMID 35696571]; TLR9 (BioGRID) [PMID 33961781]; TMED6 (IntAct/BioGRID) [PMID 28514442, 33961781]; TMEM106A (BioGRID) [PMID 33961781]; TMEM219 (BioGRID) [PMID 33961781]; TMEM259 (BioGRID) [PMID 33961781]; TMEM59 (BioGRID) [PMID 33961781]; TMPRSS11B (IntAct/BioGRID) [PMID 28514442, 33961781]; TMUB2 (BioGRID) [PMID 33961781]; TRAPPC5 (BioGRID) [PMID 33961781]; TXNDC15 (BioGRID) [PMID 33961781]; UGT1A5 (BioGRID) [PMID 33961781]; UPK2 (BioGRID) [PMID 33961781]; ZACN (IntAct/BioGRID) [PMID 26186194, 28514442, 33961781].